zinc ion import into synaptic vesicle
Mus musculus, Gene Ontology annotations

The directed movement of Zn2+ ions from the cytoplasm into the lumen of a cytoplasmic vesicle.

Identifier: GO:0099180
Synonyms: zinc import into synaptic vesicle; Zn2+ import into synaptic vesicle
Parent terms: is a zinc ion import into organelle
Aspect: biological process
Evidence codes: IDA direct assay; IEA electronic annotation; IEP expression pattern; IMP mutant phenotype; ISO sequence orthology

Genes annotated directly (4):
- Ap3b1 (adaptor-related protein complex 3, beta 1 subunit): acts upstream of or within, IMP PMID:15537701 | involved in, IEA
- Ap3b2 (adaptor-related protein complex 3, beta 2 subunit): acts upstream of or within, IMP PMID:15537701 | involved in, IEA
- Slc30a3 (solute carrier family 30 (zinc transporter), member 3): involved in, IDA (occurs in hippocampal mossy fiber to CA3 synapse) PMID:9990090; IDA (occurs in amygdala) PMID:9990090; IDA (occurs in neocortex) PMID:9990090; IDA (occurs in hippocampal formation) PMID:9990090; 8 more
- Tmem163 (transmembrane protein 163): involved in, ISO; IEA
